Phenotype: excretory secretory system physiology variant
Species: Caenorhabditis elegans
Database: WormBase phenotype annotations
Description: Animals exhibit variations in any physical or chemical process required for cells as a collective unit of the excretory/secretory system to carry out their normal functions or activities or be able to perceive and respond to stimuli, compared to control animals.
Identifier: WBPhenotype:0000609
Parent terms: is a organ system physiology phenotype
Child terms with annotated genes: excretory system physiology variant (1)

Genes whose perturbation gives this phenotype (1):
- mir-232 (ncRNA): (allele) WBPaper00066659

Further genes annotated to more specific terms (1):
- valv-1 (Cysteine-rich protein 1)
